Organism: Macaca mulatta
Source: Gene Ontology annotations
Aspect: molecular function
Evidence codes: IBA biological aspect of ancestor; IEA electronic annotation

Genes annotated directly (1):
- ABHD10 (abhydrolase domain containing 10, depalmitoylase): enables, IBA; IEA

Genes annotated directly: enables, IEA (32):
ADPRS CHIA CHIT1 CTBS GAA GANAB GANC GBA2 GBA3 GBE1 GLA GLB1 GLB1L GLB1L2 GLB1L3 GNE GUSBA HEXA HEXB HEXD IDUA KL KLB LCT LCTL
LOC703284 MANBA MGAM MGAM2 MYORG NAGA SI

Further genes annotated to more specific terms (56):
A0A1D5RJU6 AGL AMY2B CEMIP CEMIP2 EDEM1 EDEM2 EDEM3 ENGASE FUCA1 FUCA2 GALC GBA1 GM2A HPSE HYAL1 HYAL2 HYAL3 HYAL4 LALBA LOC114669773 LOC693706 LOC698176 LOC713027 LYG1
LYG2 LYZ LYZL4 LYZL6 MAN1A1 MAN1A2 MAN1B1 MAN1C1 MAN2A1 MAN2A2 MAN2B1 MAN2B2 MAN2C1 MANEA MANEAL MOGS NAGLU NEU1 NEU2 NEU3 NEU4 OGA OTOG OTOGL OVGP1
PARG PGGHG SPACA3 SPACA5 SPAM1 TREH

GO term: hydrolase activity, hydrolyzing O-glycosyl compounds
Catalysis of the hydrolysis of any O-glycosyl bond.
Identifier: GO:0004553
Synonyms: O-glucosyl hydrolase activity
Parent terms: is a hydrolase activity, acting on glycosyl bonds
Child terms with annotated genes: lactase activity (1); lysozyme activity (10); L-iduronidase activity (1); beta-fructofuranosidase activity (1); chitinase activity (5); poly(ADP-ribose) glycohydrolase activity (2); mannosidase activity (15); galactosidase activity (8); glucosidase activity (14); trehalase activity (1); fucosidase activity (2); hexosaminidase activity (15); amylase activity (3); alpha-sialidase activity (4); glycosylceramidase activity (5); heparanase activity (1); mannosyl-glycoprotein endo-beta-N-acetylglucosaminidase activity (1); alpha-L-arabinofuranosidase activity (2); glucuronidase activity (4); xylanase activity (1); [protein]-3-O-(N-acetyl-D-glucosaminyl)-L-serine/L-threonine O-N-acetyl-alpha-D-glucosaminase activity (1); phlorizin hydrolase activity (1)
